Organism: Bos taurus
Source: Gene Ontology annotations
Aspect: biological process
Evidence codes: IBA biological aspect of ancestor; IEA electronic annotation

Genes annotated directly (4):
- ABCD1 (ATP binding cassette subfamily D member 1): involved in, IEA
- ABCD2 (ATP binding cassette subfamily D member 2): involved in, IBA; IEA
- ABCD3 (ATP binding cassette subfamily D member 3): involved in, IEA
- ABCD4 (ATP binding cassette subfamily D member 4): involved in, IBA

Further genes annotated to more specific terms (1):
ACOX1

GO term: very long-chain fatty acid catabolic process
The chemical reactions and pathways resulting in the breakdown of a very long-chain fatty acid. A very long-chain fatty acid has an aliphatic tail containing more than 22 carbons.
Identifier: GO:0042760
Synonyms: very-long-chain fatty acid breakdown; very-long-chain fatty acid catabolic process; very-long-chain fatty acid catabolism; very-long-chain fatty acid degradation
Parent terms: is a very long-chain fatty acid metabolic process; is a fatty acid catabolic process
Child terms with annotated genes: very long-chain fatty acid beta-oxidation (1)
